Organism: Homo sapiens
Source: Harmonizome dataset Phosphosite Textmining Biological Term Annotations
Set type: biological term
Association: protein-biological term associations by occurrence of biological term in abstracts of publications describing phosphosite on protein
Measurement: association by text-mining

Genes (234):
ACACA, ADAM17, AGER, AKT1, ALOX5, APP, ARHGDIA, ARHGEF2, ATF2, BAD, BANP, BCL10, BTK, C5AR2, CAMK2A, CAMK2B, CARD9, CASP1, CASP3, CASP8, CCDC50, CCND1, CCR2, CCR5, CD28,
CD44, CDH5, CDK1, CEBPB, CHUK, CORO1A, CORO1B, CREB1, CRTC2, CRYAB, CTNNB1, CTTN, DCP1A, DEF6, EEF2, EIF2S1, EIF4E, EIF4EBP1, EIF4G1, ELAVL1, ELK1, EP300, EPRS1, ERBB2, ETS1,
ETS2, EZR, FBXL2, FOS, FOXA2, FOXO3, FOXP3, FPR2, FRK, FYN, GATA2, GJA1, GLRA3, GMFG, GRIA2, GRIN2A, GRIN2B, GRM5, GSK3A, GSK3B, H3C1, HAVCR2, HDAC2, HMGB1, HNF4A,
HNRNPA0, HNRNPD, HSF1, HSPB1, HTT, ICAM1, IFNAR1, IKBKB, IKBKE, IKBKG, IL33R, IL6ST, INSR, IRAK1, IRAK1BP1, IRF3, IRF4, IRF5, IRF8, IRS1, ITGB7, JAK1, JAK2, JUN, KCNB1,
KCND2, KCNJ3, KCNK3, KDR, KIF13B, LCK, LPCAT2, LRP6, LTA4H, MAP2K3, MAP2K6, MAP3K14, MAP3K7, MAP3K8, MAPK1, MAPK11, MAPK14, MAPK3, MAPK8, MAPK8IP3, MAPK9, MAPKAPK2, MAPKAPK5, MAPT, MARCKS,
MAZ, MEF2C, MERTK, MSN, MTOR, MYB, MYD88, MYL12B, MYLK, NCF1, NFE2L2, NFKB1, NFKB2, NFKBIA, NKX3-1, NOS2, NOS3, NR1H2, NR3C1, NRIP1, NTRK1, OPRD1, PAK1, PARP1, PDE4A,
PDE4D, PDGFRA, PDLIM2, PEA15, PECAM1, PFKFB3, PIAS1, PIK3R1, PIP5K1C, PLA2G4A, PLCG1, POLR2A, PPARA, PPM1B, PRKAA1, PRKAA2, PRKCZ, PRKG1, PROS1, PTEN, PTK2, PTK2B, PTPN11, RAF1, RALGAPA2,
RBM4, RDX, RELA, RGS10, RIOK2, RIPK2, RORA, RPL13A, RPS6, RPS6KA1, RPS6KA5, RPS6KB1, S100A9, SCN10A, SFPQ, SGK1, SIRPA, SMAD2, SNAI1, SNAP23, SPHK1, SQSTM1, SRC, STAT1, STAT3,
STAT5A, STAT5B, STAT6, STMN1, SYK, TAB1, TAB2, TAB3, TAX1BP1, TBK1, TGFBR3, THEMIS2, TIRAP, TLR4, TLR5, TNFAIP3, TNFRSF1A, TP53, TRADD, TRAF1, TRAF3IP2, TRIM28, TRPC6, TRPV1, TRPV4,
TSC1, VASP, VAV1, VIM, XRCC4, YWHAZ, ZAP70, ZBTB17, ZFP36

Set: inflammatory
